gonadal sheath cell(WBbt:0005828)
Caenorhabditis elegans, WormEnrichr library Anatomic Associations WormBase 2018

Set type: genes associated with an anatomical structure

Genes (116):
aak-2, aakg-5, alg-1, alg-2, amph-1, ant-1.1, arf-1, ari-1.1, bar-1, bcat-1, bcl-7, cacn-1, casy-1, catp-6, ceh-18, ceh-32, cex-1, cle-1, cpl-1, daf-16, dao-5, ddo-3, dgn-1, dhhc-4, dhs-21,
dnj-27, dyn-1, egrh-1, ehbp-1, evl-20, fli-1, fln-1, glb-12, gop-1, gsr-1, hmgr-1, hpk-1, iglr-2, ins-23, inx-10, inx-14, inx-22, inx-5, inx-8, inx-9, itr-1, K12H6.12, kin-10, ldb-1, lev-11,
lim-8, lim-9, lin-12, lsm-6, lst-4, M60.6, mab-10, mett-10, mig-38, mtm-1, ncr-1, ncr-2, nmr-1, nssp-84, oig-3, orai-1, pad-2, paqr-1, paqr-2, paqr-3, par-3, pas-5, pat-10, pitr-1, plc-3,
ppk-1, rab-14, rin-1, rnf-121, sca-1, scav-3, slc-5A12, smf-2, smo-1, snap-29, snx-1, somi-1, stim-1, T10B11.6, tbc-2, tbh-1, tdc-1, ten-1, tni-1, tomm-40, tsp-17, twk-1, ubq-2, ufm-1, unc-108,
unc-27, unc-43, unc-44, unc-60, unc-73, unc-87, utx-1, vab-1, vpr-1, vps-18, W09C5.1, wdr-5.1, wrt-5, xnp-1, yap-1, zfp-2
